# pharyngeal musculature

Organism: Danio rerio
Source: Alliance of Genome Resources curated wild-type expression
Aspect: zebrafish anatomy

Muscle system of the pharyngeal region.

Genes expressed here (13):
- gfra3 (GDNF family receptor alpha 3): (Hatching:Long-pec, RNA in situ) PMID:21490065
- hspb1 (heat shock protein family B (small) member 1): (Hatching:Long-pec, RNA in situ) PMID:18161059
- hspb8 (heat shock protein family B (small) member 8): (Hatching:Long-pec, RNA in situ) PMID:18161059
- jam2b (junctional adhesion molecule 2b): (Hatching:Long-pec, RNA in situ) PMID:26370768; (Pharyngula:Prim-5, RNA in situ) PMID:26370768; 1 more
- mef2ca (myocyte enhancer factor 2ca): (Hatching:Long-pec, RNA in situ) PMID:17574232
- myod1 (myogenic differentiation 1): (Pharyngula:Prim-25, RNA in situ) PMID:17007832; (Pharyngula:Prim-25, RNA in situ) PMID:18446220; 12 more
- myog (myogenin): (Pharyngula:Prim-25, RNA in situ) PMID:17007832
- popdc2 (popeye domain cAMP effector 2): (Larval:Protruding-mouth, RNA in situ) PMID:22290329
- ptp4a3a (protein tyrosine phosphatase 4A3a): (Larval:Protruding-mouth, RNA in situ) PMID:23641863
- rbm24a (RNA binding motif protein 24a): (Larval:Protruding-mouth, RNA in situ) PMID:25170925
- rbm24b (RNA binding motif protein 24b): (Larval:Protruding-mouth, RNA in situ) PMID:25170925
- tbx1 (T-box transcription factor 1): (Pharyngula:Prim-25, RNA in situ) PMID:19409884
- tbx15 (T-box transcription factor 15): (Pharyngula:Prim-25, RNA in situ) PMID:12175500; (Pharyngula:Prim-15, RNA in situ) PMID:12175500; 2 more

Further genes annotated to more specific terms (61):
- actn1 (actinin, alpha 1)
- actn2b (actinin, alpha 2b)
- actn3a (actinin alpha 3a)
- actn3b (actinin alpha 3b)
- apobec2a (apolipoprotein B mRNA editing enzyme catalytic subunit 2a)
- artnb (artemin b)
- cdkn1ca (cyclin dependent kinase inhibitor 1Ca)
- col1a1a (collagen, type I, alpha 1a)
- col22a1 (collagen, type XXII, alpha 1)
- desma (desmin a)
- desmb (desmin b)
- en2a (engrailed homeobox 2a)
- en2b (engrailed homeobox 2b)
- gpatch3 (G-patch domain containing 3)
- hhip (hedgehog interacting protein)
- homer1b (homer scaffold protein 1b)
- igf3 (insulin-like growth factor 3)
- lbx1a (ladybird homeobox 1a)
- lbx2 (ladybird homeobox 2)
- lepr (leptin receptor)
- limk2 (LIM domain kinase 2)
- mdga2a (MAM domain containing glycosylphosphatidylinositol anchor 2a)
- met (MET proto-oncogene, receptor tyrosine kinase)
- mir133b (microRNA 133b)
- msc (musculin (activated B-cell factor-1))
- myf5 (myogenic factor 5)
- myha (myosin, heavy chain a)
- myhc4 (myosin heavy chain 4)
- myhz1.1 (myosin, heavy polypeptide 1.1, skeletal muscle)
- myhz1.2 (myosin, heavy polypeptide 1.2, skeletal muscle)
- myhz2 (myosin, heavy polypeptide 2, fast muscle specific)
- myl2a (myosin, light chain 2a, regulatory, cardiac, slow)
- mylpfa (myosin light chain, phosphorylatable, fast skeletal muscle a)
- pdlim3a (PDZ and LIM domain 3a)
- pdlim3b (PDZ and LIM domain 3b)
- pdlim5a (PDZ and LIM domain 5a)
- pdlim7 (PDZ and LIM domain 7)
- ret (ret proto-oncogene receptor tyrosine kinase)
- scxa (scleraxis bHLH transcription factor a)
- scxb (scleraxis bHLH transcription factor b)
- sema3aa (sema domain, immunoglobulin domain (Ig), short basic domain, secreted, (semaphorin) 3Aa)
- sgcd (sarcoglycan, delta (dystrophin-associated glycoprotein))
- six1b (SIX homeobox 1b)
- smyhc1 (slow myosin heavy chain 1)
- smyhc1l (slow myosin heavy chain 1, like)
- smyhc2 (slow myosin heavy chain 2)
- smyhc3 (slow myosin heavy chain 3)
- srfa (serum response factor a)
- tcf21 (transcription factor 21)
- tfeb (transcription factor EB)
- thbs4b (thrombospondin 4b)
- tnmd (tenomodulin)
- tnnc1b (troponin C type 1b (slow))
- tnni1b (troponin I type 1b (skeletal, slow))
- tnni2a.4 (troponin I type 2a (skeletal, fast), tandem duplicate 4)
- tnni4b.2 (troponin I4b, tandem duplicate 2)
- tnnt2c (troponin T2c, cardiac)
- tnnt3a (troponin T type 3a (skeletal, fast))
- tnnt3b (troponin T type 3b (skeletal, fast))
- ttn.2 (titin, tandem duplicate 2)
- unc45b (unc-45 myosin chaperone B)

Identifier: ZFA:0001307
Parent terms: is a cephalic musculature; part of pharyngeal arch
Child terms with annotated genes: branchial muscle (13); mandibular muscle (62); hyoid muscle (36)
